Organism: Homo sapiens
Source: Enrichr library Rummagene kinases
Set type: gene sets mined from supplementary tables of open-access papers
Resource: https://rummagene.com/

Genes (36):
- SRSF2 (serine and arginine rich splicing factor 2)
- SMARCD1 (SWI/SNF related BAF chromatin remodeling complex subunit D1)
- FANCG (FA complementation group G)
- BCL2L1 (BCL2 like 1)
- PIK3C3 (phosphatidylinositol 3-kinase catalytic subunit type 3)
- RAF1 (Raf-1 proto-oncogene, serine/threonine kinase)
- EWSR1 (EWS RNA binding protein 1)
- JAK2 (Janus kinase 2)
- CIC (capicua transcriptional repressor)
- CBFB (core-binding factor subunit beta)
- CUL4B (cullin 4B)
- KLF4 (KLF transcription factor 4)
- CDH1 (cadherin 1)
- AURKA (aurora kinase A)
- MAP2K2 (mitogen-activated protein kinase kinase 2)
- CCN6 (cellular communication network factor 6)
- MTOR (mechanistic target of rapamycin kinase)
- TERT (telomerase reverse transcriptase)
- FGF23 (fibroblast growth factor 23)
- RPA1 (replication protein A1)
- AR (androgen receptor)
- EGFR (epidermal growth factor receptor)
- CDKN2B (cyclin dependent kinase inhibitor 2B)
- FLT3 (fms related receptor tyrosine kinase 3)
- NFE2L2 (NFE2 like bZIP transcription factor 2)
- PARP3 (poly(ADP-ribose) polymerase family member 3)
- GNA13 (G protein subunit alpha 13)
- IKBKE (inhibitor of nuclear factor kappa B kinase subunit epsilon)
- PRDM1 (PR/SET domain 1)
- SRSF7 (serine and arginine rich splicing factor 7)
- NSD1 (nuclear receptor binding SET domain protein 1)
- TRAF7 (TNF receptor associated factor 7)
- MET (MET proto-oncogene, receptor tyrosine kinase)
- BRD2 (bromodomain containing 2)
- CDKN2A (cyclin dependent kinase inhibitor 2A)
- ERBB2 (erb-b2 receptor tyrosine kinase 2)

Set: PMC5684533-mmc2.docx-0-ACVR1B ACVR1B
Study: PMC5684533
